GO term: cilium movement
Species: Homo sapiens
Database: Gene Ontology annotations
Description: The directed, self-propelled movement of a cilium.
Identifier: GO:0003341
Synonyms: microtubule-based flagellum movement
Parent terms: is a microtubule-based movement
Child terms with annotated genes: epithelial cilium movement involved in extracellular fluid movement (21); cilium movement involved in cell motility (218)
Aspect: biological process
Evidence codes: IBA biological aspect of ancestor; IDA direct assay; IEA electronic annotation; IGI genetic interaction; IMP mutant phenotype; ISS sequence or structural similarity; NAS non-traceable author statement

Genes annotated directly (46):
- CCDC39 (coiled-coil domain 39 molecular ruler complex subunit): acts upstream of or within, IMP PMID:22499950 | involved in, IEA
- CCDC40 (coiled-coil domain 40 molecular ruler complex subunit): acts upstream of or within, IMP PMID:22499950
- CFAP206 (cilia and flagella associated protein 206): involved in, NAS PMID:36417862; ISS
- CFAP221 (cilia and flagella associated protein 221): involved in, IEA
- CFAP43 (cilia and flagella associated protein 43): involved in, IEA
- CFAP70 (cilia and flagella associated protein 70): involved in, ISS; IBA
- CLXN (calaxin): involved in, NAS PMID:35006274; ISS
- CYB5D1 (cytochrome b5 domain containing 1): involved in, NAS PMID:36417862; IBA
- DNAAF1 (dynein axonemal assembly factor 1): involved in, IMP PMID:19944405
- DNAAF11 (dynein axonemal assembly factor 11): involved in, IMP PMID:23122589
- DNAAF19 (dynein axonemal assembly factor 19): involved in, IGI with UniProtKB:Q6DGB6 PMID:22581229
- DNAAF4 (dynein axonemal assembly factor 4): involved in, IMP PMID:23872636; IEA
- DNAAF5 (dynein axonemal assembly factor 5): involved in, IMP PMID:23040496
- DNAAF6 (dynein axonemal assembly factor 6): involved in, IMP PMID:28041644; IMP PMID:28176794
- DNAH5 (dynein axonemal heavy chain 5): acts upstream of or within, IMP PMID:11062149; IMP PMID:15750039; IMP PMID:16627867; IMP PMID:23261302
- DNAH7 (dynein axonemal heavy chain 7): acts upstream of or within, IMP PMID:11877439 | involved in, IEA
- DNAH9 (dynein axonemal heavy chain 9): involved in, IMP PMID:30471717
- DNAI1 (dynein axonemal intermediate chain 1): acts upstream of or within, IMP PMID:11231901 | involved in, IBA; IEA
- DNAI2 (dynein axonemal intermediate chain 2): acts upstream of or within, IMP PMID:18950741; IMP PMID:23261302 | involved in, IBA
- DNAI4 (dynein axonemal intermediate chain 4): involved in, ISS; IBA; IEA
- DNAJB13 (DnaJ heat shock protein family (Hsp40) member B13): involved in, NAS PMID:36417862
- DRC1 (dynein regulatory complex subunit 1): involved in, NAS PMID:37258679
- DRC10 (dynein regulatory complex subunit 10): involved in, NAS PMID:37258679
- DRC11 (dynein regulatory complex subunit 11): involved in, NAS PMID:37258679
- DRC2 (dynein regulatory complex subunit 2): involved in, NAS PMID:37258679
- DRC3 (dynein regulatory complex subunit 3): involved in, NAS PMID:37258679
- DRC4 (dynein regulatory complex subunit 4): involved in, NAS PMID:37258679
- DRC5 (dynein regulatory complex subunit 5): involved in, NAS PMID:37258679
- DRC7 (dynein regulatory complex subunit 7): involved in, NAS PMID:37258679
- DRC8 (dynein regulatory complex subunit 8): involved in, NAS PMID:37258679
- DRC9 (dynein regulatory complex subunit 9): involved in, NAS PMID:37258679
- DYDC1 (DPY30 domain containing 1): involved in, NAS PMID:36417862
- DYNLL2 (dynein light chain LC8-type 2): involved in, NAS PMID:36417862
- FBXL13 (F-box and leucine rich repeat protein 13): involved in, NAS PMID:37258679
- NME5 (NME/NM23 family member 5): involved in, NAS PMID:36417862; IBA
- ODAD1 (outer dynein arm docking complex subunit 1): acts upstream of or within, IMP PMID:23261302 | involved in, NAS PMID:35006274; ISS; IBA
- ODAD2 (outer dynein arm docking complex subunit 2): acts upstream of or within, IMP PMID:23849778; IMP PMID:24203976 | involved in, NAS PMID:35006274; IEA
- ODAD3 (outer dynein arm docking complex subunit 3): involved in, IMP PMID:25192045; NAS PMID:35006274; IEA; ISS; 1 more
- ODAD4 (outer dynein arm docking complex subunit 4): involved in, IDA (occurs in respiratory tract epithelial cell) PMID:27486780; NAS PMID:35006274; ISS
- ROPN1L (rhophilin associated tail protein 1 like): involved in, NAS PMID:36417862
- RSPH1 (radial spoke head component 1): involved in, NAS PMID:36417862
- RSPH14 (radial spoke head 14 homolog): involved in, NAS PMID:36417862
- RSPH3 (radial spoke head 3): involved in, NAS PMID:36417862
- RSPH4A (radial spoke head component 4A): involved in, IMP PMID:19200523; NAS PMID:36417862; IBA
- RSPH9 (radial spoke head component 9): involved in, IMP PMID:19200523; NAS PMID:36417862; IEA
- TTC29 (tetratricopeptide repeat domain 29): involved in, IDA PMID:31735292; IMP PMID:31735294; IBA

Genes annotated directly: involved in, ISS (7):
CFAP53, CFAP251, CFAP100, CFAP91, CFAP61, CFAP73, SPEF1

Genes annotated directly: involved in, ISS; IEA (4):
PIERCE1 CAMSAP3 PIERCE2 CFAP65

Genes annotated directly: involved in, IBA (4):
CCDC63, RSPH6A, HYDIN, SPAG6

Complexes and other annotated entities (3):
- Nexin-dynein regulatory complex: involved in, NAS PMID:37258679
- Outer dynein arm-docking complex: involved in, NAS PMID:35006274
- Radial spoke complex, ciliiar variant: involved in, NAS PMID:36417862

Further genes annotated to more specific terms (184):
ADCY10, ADCY3, AKAP3, AKAP4, AQP4, ARMC12, ARMC2, ARMC3, ATP1A4, ATP2B4, BBOF1, BBS2, CABS1, CABYR, CATSPER1, CATSPER2, CATSPER3, CATSPER4, CATSPERB, CATSPERD, CATSPERE, CATSPERG, CATSPERH, CATSPERQ, CATSPERT,
CATSPERZ, CCDC146, CCDC181, CCDC38, CCNYL1, CEP128, CEP131, CEP78, CFAP107, CFAP126, CFAP141, CFAP144, CFAP157, CFAP161, CFAP20, CFAP210, CFAP276, CFAP44, CFAP45, CFAP46, CFAP47, CFAP52, CFAP54, CFAP58, CFAP68,
CFAP69, CFAP77, CFAP90, CFAP95, CFAP97D1, CIMAP1A, CIMIP2A, CIMIP2C, DDX4, DNAAF2, DNAH1, DNAH10, DNAH11, DNAH12, DNAH14, DNAH17, DNAH2, DNAH3, DNAH6, DNAH8, DNAI3, DNALI1, DNHD1, DUSP21, DYNC2H1,
DZIP1, EFCAB6, EFCAB9, EFHB, EFHC1, EFHC2, ENKUR, FAM170A, FSIP2, GAPDHS, GARIN2, GK2, HOATZ, IFT81, ING2, INTS13, IQUB, KLC3, LDHC, LRRC23, LRRC46, LZTFL1, MAFIP, MEIG1, MNS1,
MYCBPAP, NEK10, NHERF1, NME7, NME8, NPHP3, NSUN7, OFD1, PACRG, PFN4, PRM3, PRSS55, PSMA1, PSMA2, PSMA3, PSMA4, PSMA5, PSMA6, PSMA7, PSMA8, PSMB1, PSMB2, PSMB3, PSMB4, PSMB5,
PSMB6, PSMB7, PSME3, PSME4, QRICH2, RFX3, RIBC1, RIBC2, ROPN1, ROPN1B, SAXO4, SEPTIN12, SEPTIN4, SLC22A16, SLC9B1, SLC9B2, SMCP, SORD, SPA17, SPACA9, SPAG17, SPAG8, SPEF2, SPEM1, SPEM3,
SPMIP10, SPMIP11, SPMIP6, SPMIP8, SPMIP9, TBC1D21, TEKT1, TEKT2, TEKT3, TEKT4, TEKT5, TEKTIP1, TEKTL1, TEX101, TLE6, TMEM217, TMEM232, TNP1, TPGS1, TSSK4, TSSK6, TTC12, TTC21A, TTLL1, TTLL3,
TTLL5, TTLL8, TUBA1A, TUBA3D, TUBB4B, TXNDC2, VDAC3, YIF1B, ZMYND12
